LYPLA1
Homo sapiens, miEAA, NPInter mature

microRNAs (34):
hsa-miR-1231 hsa-miR-125a-3p hsa-miR-1261 hsa-miR-1285-3p hsa-miR-130a-3p hsa-miR-1322 hsa-miR-138-2-3p hsa-miR-154-3p hsa-miR-183-3p hsa-miR-196b-3p hsa-miR-199b-5p hsa-miR-23a-3p hsa-miR-23b-3p hsa-miR-23c hsa-miR-299-3p hsa-miR-329-3p hsa-miR-338-3p hsa-miR-362-5p hsa-miR-370-3p hsa-miR-377-3p hsa-miR-409-5p hsa-miR-4253 hsa-miR-4458 hsa-miR-4500 hsa-miR-485-3p
hsa-miR-487a-3p hsa-miR-539-3p hsa-miR-595 hsa-miR-612 hsa-miR-630 hsa-miR-654-3p hsa-miR-6884-5p hsa-miR-874-3p hsa-miR-944
